myopathy with extrapyramidal signs
Drosophila melanogaster, Alliance of Genome Resources disease annotations

A myopathy characterized by early childhood onset of proximal muscle weakness, with development of progressive extrapyramidal motor signs in most patients, and learning disabilities that has material basis in compound heterozygous or homozygous mutation in the MICU1 gene on chromosome 10q22.1.

Identifier: DOID:0111335
Synonyms: MICU1-RELATED CONDITION; MICU1-RELATED DISORDERS; MPXPS; proximal myopathy with extrapyramidal signs
Parent terms: is a autosomal recessive disease; is a myopathy; is a Muscle Weakness
Evidence codes: IEA electronic annotation

Associated genes (1):
- MICU1 (Mitochondrial calcium uptake 1): implicated, CEA (P{GD4927}unspecified) PMID:28198506 | implicated via orthology, IEA based on MICU1 (Hsa)
